# chrX 135746716 135786217

Organism: Mus musculus
Source: miEAA, miRBase Cluster precursor

microRNAs (2):
mmu-mir-7646 mmu-mir-1970
